Pseudomonas Histidine kinase AlgR2 (Pseudo algQ)
Therapeutic Target Database, literature-reported target

Gene: Pseudo algQ
Synonyms: algQ; Transcriptional regulatory protein AlgQ (mRNA); Alginate regulatory protein AlgR2 (mRNA)
Class: Kinase
Function: The promoter for a critical alginate biosynthetic gene, AlgD, encoding GDP-mannose dehydrogenase, is activated only under conditions reminiscent of the cystic fibrosis lung (i.e. under high osmolarity), and at least two regulatory genes, AlgP and AlgQ, have been implicated in this activation process.

Drugs by highest clinical status
Investigative: LY266500 (inhibitor)
